# ADP-D-ribose modification-dependent protein binding

Organism: Rattus norvegicus
Source: Gene Ontology annotations
Aspect: molecular function
Evidence codes: IEA electronic annotation; ISO sequence orthology

Binding to a protein upon ADP-ribosylation of the target protein.

Genes annotated directly (3):
- Aplf (aprataxin and PNKP like factor): enables, ISO
- Macroh2a1 (macroH2A.1 histone): enables, IEA; ISO
- Xrcc1 (X-ray repair cross complementing 1): enables, ISO

Further genes annotated to more specific terms (4):
Parp2, Htatsf1, Chd1l, Cgas

Identifier: GO:0160002
Parent terms: is a modification-dependent protein binding
Child terms with annotated genes: poly-ADP-D-ribose modification-dependent protein binding (4)
